Organism: Homo sapiens
Source: DisGeNET, all sources
Class: Neoplastic Process

Score 0.3 or more (2):
CTNNB1, MET

Score below 0.1, mostly text-mined (144):
- AFP (alpha fetoprotein)
- SLC5A5 (solute carrier family 5 member 5)
- MIR122 (microRNA 122)
- LDHA (lactate dehydrogenase A)
- TNF (tumor necrosis factor)
- TP53 (tumor protein p53)
- ATM (ATM serine/threonine kinase)
- BCL2 (BCL2 apoptosis regulator)
- GPC3 (glypican 3)
- MMP9 (matrix metallopeptidase 9)
- SPP1 (secreted phosphoprotein 1)
- TERT (telomerase reverse transcriptase)
- VEGFA (vascular endothelial growth factor A)
- MEG3 (maternally expressed 3)
- MIR204 (microRNA 204)
- MIR33A (microRNA 33a)
- MIR503 (microRNA 503)
- ABO (ABO, alpha 1-3-N-acetylgalactosaminyltransferase and alpha 1-3-galactosyltransferase)
- ACAT1 (acetyl-CoA acetyltransferase 1)
- ADH1C (alcohol dehydrogenase 1C (class I), gamma polypeptide)
- ALB (albumin)
- ALDH1A1 (aldehyde dehydrogenase 1 family member A1)
- APRT (adenine phosphoribosyltransferase)
- AQP9 (aquaporin 9)
- ATR (ATR checkpoint kinase)
- CCND1 (cyclin D1)
- BLVRA (biliverdin reductase A)
- BTG1 (BTG anti-proliferation factor 1)
- RUNX3 (RUNX family transcription factor 3)
- CD151 (CD151 molecule (Raph blood group))
- CCR7 (C-C motif chemokine receptor 7)
- CYP2B6 (cytochrome P450 family 2 subfamily B member 6)
- E2F1 (E2F transcription factor 1)
- EGFR (epidermal growth factor receptor)
- F2 (coagulation factor II, thrombin)
- FGFR4 (fibroblast growth factor receptor 4)
- MTOR (mechanistic target of rapamycin kinase)
- G6PD (glucose-6-phosphate dehydrogenase)
- GLI2 (GLI family zinc finger 2)
- H2AZ1 (H2A.Z variant histone 1)
- HGF (hepatocyte growth factor)
- HIF1A (hypoxia inducible factor 1 subunit alpha)
- HLA-A (major histocompatibility complex, class I, A)
- HSPA5 (heat shock protein family A (Hsp70) member 5)
- IFI27 (interferon alpha inducible protein 27)
- IL2 (interleukin 2)
- IL6 (interleukin 6)
- CD82 (CD82 molecule)
- KDR (kinase insert domain receptor)
- MAT1A (methionine adenosyltransferase 1A)
- MCL1 (MCL1 apoptosis regulator, BCL2 family member)
- MFAP1 (microfibril associated protein 1)
- MT-CO2 (mitochondrially encoded cytochrome c oxidase II)
- MTHFR (methylenetetrahydrofolate reductase)
- OGG1 (8-oxoguanine DNA glycosylase)
- SLC67A1 (solute carrier family 67 member 1)
- PBX3 (PBX homeobox 3)
- PDGFRA (platelet derived growth factor receptor alpha)
- PDK4 (pyruvate dehydrogenase kinase 4)
- ENPP2 (ectonucleotide pyrophosphatase/phosphodiesterase 2)
- PGF (placental growth factor)
- ABCB1 (ATP binding cassette subfamily B member 1)
- SERPINA1 (serpin family A member 1)
- PSMD9 (proteasome 26S subunit, non-ATPase 9)
- PTGS2 (prostaglandin-endoperoxide synthase 2)
- PYCR1 (pyrroline-5-carboxylate reductase 1)
- SERPINB3 (serpin family B member 3)
- SERPINB4 (serpin family B member 4)
- CCL2 (C-C motif chemokine ligand 2)
- ST6GAL1 (ST6 beta-galactoside alpha-2,6-sialyltransferase 1)
- SOX1 (SRY-box transcription factor 1)
- SOX2 (SRY-box transcription factor 2)
- STIM1 (stromal interaction molecule 1)
- TAGLN (transgelin)
- TGFB1 (transforming growth factor beta 1)
- VCAM1 (vascular cell adhesion molecule 1)
- VHL (von Hippel-Lindau tumor suppressor)
- XRCC1 (X-ray repair cross complementing 1)
- DEK (DEK proto-oncogene)
- TFPI2 (tissue factor pathway inhibitor 2)
- AXIN1 (axin 1)
- ENC1 (ectodermal-neural cortex 1)
- TNKS (tankyrase)
- EIF3I (eukaryotic translation initiation factor 3 subunit I)
- PROM1 (prominin 1)
- NHERF1 (NHERF family PDZ scaffold protein 1)
- KIF20B (kinesin family member 20B)
- FGF19 (fibroblast growth factor 19)
- YAP1 (Yes1 associated transcriptional regulator)
- KAT5 (lysine acetyltransferase 5)
- ZNRD2 (zinc ribbon domain containing 2)
- DCTN6 (dynactin subunit 6)
- HPSE (heparanase)
- OGFR (opioid growth factor receptor)
- NUDT6 (nudix hydrolase 6)
- TPX2 (TPX2 microtubule nucleation factor)
- TBC1D9 (TBC1 domain family member 9)
- SULF1 (sulfatase 1)
- BBC3 (BCL2 binding component 3)
- PCA3 (prostate cancer associated 3)
- TMED7 (transmembrane p24 trafficking protein 7)
- GOLM1 (golgi membrane protein 1)
- METTL13 (methyltransferase 13, eEF1A N-terminus and K55)
- RTEL1 (regulator of telomere elongation helicase 1)
- UGT1A7 (UDP glucuronosyltransferase family 1 member A7)
- UGT1A9 (UDP glucuronosyltransferase family 1 member A9)
- XAF1 (XIAP associated factor 1)
- ASAP3 (ArfGAP with SH3 domain, ankyrin repeat and PH domain 3)
- URGCP (upregulator of cell proliferation)
- ALX4 (ALX homeobox 4)
- GAS5 (growth arrest specific 5)
- NCAPG (non-SMC condensin I complex subunit G)
- SUV39H2 (SUV39H2 histone lysine methyltransferase)
- TET1 (tet methylcytosine dioxygenase 1)
- PNPLA3 (patatin like domain 3, 1-acylglycerol-3-phosphate O-acyltransferase)
- MTG1 (mitochondrial ribosome associated GTPase 1)
- CYTOR (cytoskeleton regulator RNA)
- TICAM2 (TIR domain containing adaptor molecule 2)
- MALAT1 (metastasis associated lung adenocarcinoma transcript 1)
- MIRLET7B (microRNA let-7b)
- MIR10B (microRNA 10b)
- MIR125A (microRNA 125a)
- MIR146A (microRNA 146a)
- MIR149 (microRNA 149)
- MIR183 (microRNA 183)
- MIR20A (microRNA 20a)
- MIR21 (microRNA 21)
- MIR23A (microRNA 23a)
- MIR29A (microRNA 29a)
- MIR34A (microRNA 34a)
- MIR34B (microRNA 34b)
- MIR17HG (miR-17-92a-1 cluster host gene)
- MIR346 (microRNA 346)
- MIR490 (microRNA 490)
- HULC (hepatocellular carcinoma up-regulated long non-coding RNA)
- CCR2 (C-C motif chemokine receptor 2)
- MIR1247 (microRNA 1247)
- MIR1307 (microRNA 1307)
- TMED7-TICAM2 (TMED7-TICAM2 readthrough)
- HOTTIP (HOXA distal transcript antisense RNA)
- LINC-ROR (long independently transcribed non-coding RNA, regulator of reprogramming)
- PCBP2-OT1 (PCBP2 overlapping transcript 1)
- MTCO2P12 (MT-CO2 pseudogene 12)
- H3P23 (H3 histone pseudogene 23)

Disease: Childhood Hepatocellular Carcinoma
UMLS: C0279606
